Relations of Homo sapiens PRRC2C in MSigDB transcription factor motif sets, through Pathway Commons

PRRC2C has its expression controlled by ARNT; ATF4; CREB1; E2F1; ELK1; ESRRA; FOXM1; FOXQ1; HNF1A; MAFG; MYC; RB1; SF1; SMAD4; TFDP1; YY1.